# secretory granule maturation

Organism: Macaca mulatta
Source: Gene Ontology annotations
Aspect: biological process
Evidence codes: IBA biological aspect of ancestor

Steps required to transform an immature secretory vesicle into a mature secretory vesicle. Typically proceeds through homotypic membrane fusion and membrane remodeling.

Genes annotated directly (1):
- HID1 (HID1 domain containing): involved in, IBA

Further genes annotated to more specific terms (2):
PTPRN, SNX19

Identifier: GO:0061792
Parent terms: is a secretory granule organization; is a anatomical structure maturation
Child terms with annotated genes: dense core granule maturation (2)
